Organism: Homo sapiens
Source: KEA3, ARCHS4.coexp library
Content: genes co-expressed with the kinase across public RNA-seq samples

Co-expressed genes (300):
ABI2, ACTL6B, ADCY1, ADD2, ADGRB3, ADGRL3, AKAP6, AMER2, AMPH, ANK2, ANK3, ANKRD36, ANKRD46, ANKS1B, APBA1, APBB1, APC, APC2, APLP1, ARHGEF9, ASXL3, ATAT1, ATCAY, ATL1, ATP6V1G2,
ATP8A2, AUTS2, BASP1, BEX1, BEX2, BEX4, BEX5, BLCAP, BRSK2, CACNA1E, CACNB3, CACNB4, CADM1, CADM2, CAMK2N1, CAMKV, CAMTA1, CCDC184, CCDC88A, CCNI, CD200, CDK5R1, CELF3, CELF4, CELF5,
CEP170, CHL1, CLASP2, CLIP3, CLVS2, CNKSR2, CNTNAP2, CPT1C, CRMP1, CSRNP3, CTNNA2, CTNND2, CXADR, DAB1, DCC, DCLK1, DCX, DLG2, DLGAP1, DOK6, DPYSL2, DPYSL3, DPYSL4, DPYSL5, DRAXIN,
DYNC1I2, EFR3B, ELAVL2, ELAVL3, ELAVL4, ENO2, EPHA5, EPHB1, ERC2, FAM110B, FAM131B, FAXC, FEZ1, FNBP1L, FOXG1, FUT9, FXYD6, FZD3, GABRB3, GAD1, GAP43, GDAP1, GDAP1L1, GDI1, GNAO1,
GNG2, GNG3, GPC2, GPM6A, GRIA1, GRIA4, GRIK2, GRIN2B, GSTA4, HCN3, HDAC2, HECW1, HPCAL4, HSDL1, INA, JAKMIP2, JPH4, JPT1, KALRN, KBTBD6, KIAA0408, KIDINS220, KIF1B, KIF21A, KIF21B,
KIF3A, KIF3C, KIF5A, KIF5C, KIFAP3, KLC1, LMO3, LRRC49, LRRC7, LSAMP, LY6H, MAGED4, MAGED4B, MAGI2, MAP1B, MAP2, MAP6, MAPK10, MAPK8, MAPT, MARCHF6, MARK1, MATCAP1, MLLT11, MN1,
MORN4, MPP3, MPPED1, MSANTD3-TMEFF1, MTCL3, MYEF2, MYT1L, NALF1, NAP1L3, NAP1L5, NAPB, NBEA, NCAM1, NDN, NDRG4, NELL2, NEUROD6, NEXMIF, NFASC, NFIB, NGRN, NMNAT2, NOL4, NOVA1, NREP,
NRXN1, NRXN2, NRXN3, NSG1, NSG2, NTM, NTRK3, NUDT3, OLFM1, OPCML, PAFAH1B3, PAK3, PCDHB2, PCLO, PDE1A, PFN2, PGAP1, PGM2L1, PHACTR3, PHF21B, PIANP, PJA1, PKIA, PNMA2, PNMA8A,
POU3F3, PPFIA2, PPP2R2B, PREPL, PROX1, PRRT2, PSD2, PTPRD, PTPRO, RAB3A, RAB3C, RAB6B, RALGPS1, RALYL, RBFOX1, RBFOX2, REEP1, REEP2, ROBO2, RTN1, RTN3, RUFY2, RUFY3, RUNDC3A, RUNDC3B,
RUNX1T1, SCAPER, SCN2A, SCN3A, SCN3B, SCRT2, SEPTIN3, SERINC1, SGIP1, SHANK2, SHC3, SLC16A14, SLC32A1, SLITRK1, SNAP91, SOBP, SOX11, SOX4, SRCIN1, SRRM3, SRRM4, SSBP2, ST6GAL2, ST8SIA2, STMN1,
STMN2, STMN4, STOX2, STXBP1, SULT4A1, SV2A, SVOP, SYT11, SYT4, SYT5, TAGLN3, TCAF1, TCEAL2, TCEAL5, TCEAL7, TCF4, TERF2IP, THSD7A, TMEM130, TMEM169, TMEM178B, TMEM35A, TMEM59L, TMOD2, TMSB15A,
TRIM2, TRIM36, TRO, TTC3, TTC9B, TTLL7, TUBA1A, TUBB2A, TUBB2B, TUBB3, UCHL1, UNC79, USP11, VSTM2A, WASF1, WDR47, WSB1, XKR4, XPR1, YWHAQ, ZC2HC1A, ZCCHC12, ZEB2, ZNF286B, ZNF536

Kinase: PAK5 (p21 (RAC1) activated kinase 5)
